# galactosylceramide sulfotransferase activity

Organism: Gallus gallus
Source: Gene Ontology annotations
Aspect: molecular function
Evidence codes: IBA biological aspect of ancestor; IEA electronic annotation

Catalysis of the reaction: 3'-phosphoadenosine 5'-phosphosulfate + a galactosylceramide = adenosine 3',5'-bisphosphate + a galactosylceramidesulfate.

Genes annotated directly (3):
- GAL3ST1 (galactose-3-O-sulfotransferase 1): enables, IEA; IBA
- GAL3ST2 (galactose-3-O-sulfotransferase 2): enables, IEA
- GAL3ST4 (galactose-3-O-sulfotransferase 4): enables, IEA

Identifier: GO:0001733
Synonyms: cerebroside sulfotransferase activity; galactosylceramide sulphotransferase activity
Parent terms: is a galactose 3-O-sulfotransferase activity
